Gene list: NREP-AS1
Species: Homo sapiens
Database: Enrichr library lncHUB lncRNA Co-Expression
Set type: genes whose expression correlates most with the named gene across public RNA-seq samples
Resource: https://amp.pharm.mssm.edu/lnchub/

Genes (100):
DGKI ATXN7L3B TAS2R13 UBE2Q2P16 CYP2U1 MAK TAS2R30 LAMA2 POTEI ADAM20 EBF2 CALHM5 POU5F2 MOB1B THYN1 MINDY2 ELOA3BP TAS2R31 ZNF91 SHPRH ZBTB20 MAN2A1 TMEM33 OR14A2 HAPSTR1
ATP23 OR1L4 ACAD8 MFAP4 LIN7C OR1B1 NFAT5 ELOA3DP ZNF283 LRP1B RNF152 CCDC144A OR5B2 RNF113B CCDC7 PBOV1 BLTP1 ZNF493 PPM1A SYT10 ACKR4 SGCG OR1L8 PDE4D INPP4B
PLCZ1 VGLL2 SNX13 TAS2R46 KIAA0825 ZBTB37 OR1L6 ZNF484 TCF21 LIN7A TAS2R50 ELOA2 YAF2 VEGFD SPATA31A1 SPMIP2 KCNB2 GXYLT2 MSH4 ACTR3C CPXCR1 LRRC9 OR13G1 SLC16A7 IL5
CNTNAP5 NCAPD3 THSD7A KIAA1328 WDR74 CUL5 GPR33 CHIC1 TAS2R19 CLNK ZNF460 CDH7 KRABD5 UNC13C ZNF717 MIPEP FBXO30 ANKRD30A EXPH5 GJA9 ZNF431 PPM1L NOTCH2NLA OR14K1 STPG2
